Organism: Danio rerio
Source: FishEnrichr library GO Biological Process 2018
Set type: genes annotated to a Gene Ontology biological process

Genes (51):
- kat5a (lysine acetyltransferase 5a)
- gclc (glutamate-cysteine ligase, catalytic subunit)
- zic2a (zic family member 2 (odd-paired homolog, Drosophila), a)
- loxl2b (lysyl oxidase like 2b)
- mkxa (mohawk homeobox a)
- pask (PAS domain containing serine/threonine kinase)
- rxrbb (retinoid x receptor, beta b)
- cnot7 (CCR4-NOT transcription complex, subunit 7)
- fxr2 (FMR1 autosomal homolog 2)
- fmr1 (fragile X messenger ribonucleoprotein 1)
- pparab (peroxisome proliferator-activated receptor alpha b)
- kat5b (lysine acetyltransferase 5b)
- rpl13a (ribosomal protein L13a)
- six1a (SIX homeobox 1a)
- rxrba (retinoid x receptor, beta a)
- cry3b (cryptochrome circadian regulator 3b)
- dpf2 (double PHD fingers 2)
- usp36 (ubiquitin specific peptidase 36)
- cnot3b (CCR4-NOT transcription complex, subunit 3b)
- dpf3 (double PHD fingers 3)
- pparg (peroxisome proliferator-activated receptor gamma)
- mrpl13 (mitochondrial ribosomal protein L13)
- cry3a (cryptochrome circadian regulator 3a)
- znf1001 (zinc finger protein 1001)
- rsf1b
- dpf1 (double PHD fingers 1)
- cnot3a (CCR4-NOT transcription complex, subunit 3a)
- LOC100538333 (gastrula zinc finger protein XlCGF7.1-like)
- prmt6 (protein arginine methyltransferase 6)
- kat8 (lysine acetyltransferase 8)
- si:dkey-28a3
- LOC101885450 (uncharacterized LOC101885450)
- si:ch73-144d13
- zbtb16b (zinc finger and BTB domain containing 16b)
- sbno2a (strawberry notch homolog 2a)
- rsf1a (remodeling and spacing factor 1a)
- sox5 (SRY-box transcription factor 5)
- pparaa (peroxisome proliferator-activated receptor alpha a)
- fezf2 (FEZ family zinc finger 2)
- si:dkey-106g10
- sox6 (SRY-box transcription factor 6)
- pnx (posterior neuron-specific homeobox)
- usp42 (ubiquitin specific peptidase 42)
- cnot8 (CCR4-NOT transcription complex, subunit 8)
- six1b (SIX homeobox 1b)
- osr1 (odd-skipped related transcription factor 1)
- tbx20 (T-box transcription factor 20)
- si:ch73-138e16
- samd4a (sterile alpha motif domain containing 4A)
- fxr1 (FMR1 autosomal homolog 1)
- men1 (multiple endocrine neoplasia I)

Set: negative regulation of cellular macromolecule biosynthetic process (GO:2000113)
